# positive regulation of dopamine biosynthetic process

Organism: Rattus norvegicus
Source: Gene Ontology annotations
Aspect: biological process
Evidence codes: IEA electronic annotation; IMP mutant phenotype; ISO sequence orthology; ISS sequence or structural similarity

Any process that activates or increases the frequency, rate or extent of dopamine biosynthetic process.

Genes annotated directly (3):
- Park7 (Parkinsonism associated deglycase): involved in, ISS; ISO
- Vps35 (VPS35 retromer complex component): involved in, IEA; ISO
- Epas1 (endothelial PAS domain protein 1): involved in, IMP PMID:19457096

Identifier: GO:1903181
Synonyms: positive regulation of dopamine anabolism; positive regulation of dopamine biosynthesis; positive regulation of dopamine formation; positive regulation of dopamine synthesis; up regulation of dopamine anabolism; up regulation of dopamine biosynthesis
Parent terms: is a positive regulation of biosynthetic process; is a positive regulation of dopamine metabolic process; is a regulation of dopamine biosynthetic process
Regulates: positively regulates dopamine biosynthetic process
